Organism: Homo sapiens
Source: GeneSigDB
Tissue: Lung not cancer
Study organism: Human
Platform: Affy HuGene 1_0 st v1
Source paper: PMID 20194811, Figure1b1

Genes (47):
ANPEP, CD180, CLEC4E, CLEC6A, CLEC7A, CPVL, CSF1R, CSF2RA, CSF2RB, EGR2, FERMT3, FPR3, FYB1, GBP5, HAVCR2, HCK, HCLS1, HLA-DQB1, HLA-DRB5, IGSF6, IL10RA, IL2RG, IRF8, ITGAM, ITGAX,
ITGB2, JUNB, LY96, MPEG1, MTHFD2, MYO1F, NCF1, P2RY13, PILRA, PSTPIP2, RFC1, RGS1, RNASE6, SCIMP, SERPINE1, SLAMF7, SLAMF8, SLC15A3, SNX10, SOCS3, SOD2, THEMIS2

Signature: Lung_not_cancer_Lockstone10_50genes
Figure 1b: Top 50 genes with increased expression in progressive fibrotic (P-F) disease compared to N-SL group  ranked by fold change
